Organism: Homo sapiens
Source: miEAA, miRTarBase mature

microRNAs (9):
hsa-miR-140-3p, hsa-miR-329-3p, hsa-miR-362-3p, hsa-miR-455-3p, hsa-miR-1-3p, hsa-miR-3941, hsa-miR-603, hsa-miR-124-3p, hsa-miR-8485

microRNA set: MOBP
